Organism: Mus musculus
Source: miEAA, miRTarBase mature

microRNAs (2):
mmu-miR-129-5p, mmu-miR-335-5p

microRNA set: Cr2
